Gene set: Rosai-Dorfman disease
Species: Homo sapiens
Database: Enrichr library Rare Diseases AutoRIF Gene Lists
Set type: genes associated with a disease
Resource: https://amp.pharm.mssm.edu/geneshot/

Genes (125):
- ACR (acrosin)
- ADM (adrenomedullin)
- AGA (aspartylglucosaminidase)
- AHRR (aryl hydrocarbon receptor repressor)
- AIDA (axin interactor, dorsalization associated)
- ALK (ALK receptor tyrosine kinase)
- ANG (angiogenin)
- ARAF (A-Raf proto-oncogene, serine/threonine kinase)
- BAD (BCL2 associated agonist of cell death)
- BCL2 (BCL2 apoptosis regulator)
- BCR (BCR activator of RhoGEF and GTPase)
- BOLL (boule RNA binding protein)
- BRAF (B-Raf proto-oncogene, serine/threonine kinase)
- C2 (complement C2)
- C3 (complement C3)
- C5 (complement C5)
- C6 (complement C6)
- C7 (complement C7)
- CCL2 (C-C motif chemokine ligand 2)
- CCL20 (C-C motif chemokine ligand 20)
- CCL4 (C-C motif chemokine ligand 4)
- CCR2 (C-C motif chemokine receptor 2)
- CCR6 (C-C motif chemokine receptor 6)
- CCR7 (C-C motif chemokine receptor 7)
- CD14 (CD14 molecule)
- CD163 (CD163 molecule)
- CD1A (CD1a molecule)
- CD2 (CD2 molecule)
- CD207 (CD207 molecule)
- CD22 (CD22 molecule)
- CD274 (CD274 molecule)
- CD34 (CD34 molecule)
- CD4 (CD4 molecule)
- CD44 (CD44 molecule (IN blood group))
- CD48 (CD48 molecule)
- CD5 (CD5 molecule)
- CD68 (CD68 molecule)
- CD7 (CD7 molecule)
- CD79A (CD79a molecule)
- CD83 (CD83 molecule)
- CDA (cytidine deaminase)
- CDKN2A (cyclin dependent kinase inhibitor 2A)
- CDKN2C (cyclin dependent kinase inhibitor 2C)
- CEACAM5 (CEA cell adhesion molecule 5)
- CIC (capicua transcriptional repressor)
- CRP (C-reactive protein)
- DCT (dopachrome tautomerase)
- ECD (ecdysoneless cell cycle regulator)
- ERBB3 (erb-b2 receptor tyrosine kinase 3)
- FAS (Fas cell surface death receptor)
- FES (FES proto-oncogene, tyrosine kinase)
- FH (fumarate hydratase)
- FOXP3 (forkhead box P3)
- GAL (galanin and GMAP prepropeptide)
- GALT (galactose-1-phosphate uridylyltransferase)
- GAN (gigaxonin)
- GDA (guanine deaminase)
- GEM (GTP binding protein overexpressed in skeletal muscle)
- GLA (galactosidase alpha)
- HLA-B (major histocompatibility complex, class I, B)
- HP (haptoglobin)
- IDE (insulin degrading enzyme)
- IL10 (interleukin 10)
- IL1RN (interleukin 1 receptor antagonist)
- ITCH (itchy E3 ubiquitin protein ligase)
- IVL (involucrin)
- KIN (Kin17 DNA and RNA binding protein)
- KIT (KIT proto-oncogene, receptor tyrosine kinase)
- KL (klotho)
- KRAS (KRas proto-oncogene, GTPase)
- KY (kyphoscoliosis peptidase)
- LCT (lactase)
- LYVE1 (lymphatic vessel endothelial hyaluronan receptor 1)
- MAK (male germ cell associated kinase)
- MAL (mal, T cell differentiation protein (MAL blood group))
- MAP2K1 (mitogen-activated protein kinase kinase 1)
- MARCO (macrophage receptor with collagenous structure)
- MARS1 (methionyl-tRNA synthetase 1)
- MEFV (MEFV innate immunity regulator, pyrin)
- MIP (major intrinsic protein of lens fiber)
- MITF (melanocyte inducing transcription factor)
- MKI67 (marker of proliferation Ki-67)
- MMUT (methylmalonyl-CoA mutase)
- MPO (myeloperoxidase)
- MTOR (mechanistic target of rapamycin kinase)
- NF1 (neurofibromin 1)
- NF2 (NF2, moesin-ezrin-radixin like (MERLIN) tumor suppressor)
- NOD2 (nucleotide binding oligomerization domain containing 2)
- NODAL (nodal growth differentiation factor)
- NOTCH1 (notch receptor 1)
- NRAS (NRAS proto-oncogene, GTPase)
- NTM (neurotrimin)
- OSCAR (osteoclast associated Ig-like receptor)
- PCNA (proliferating cell nuclear antigen)
- PDCD1 (programmed cell death 1)
- PDCD1LG2 (programmed cell death 1 ligand 2)
- PDGFRB (platelet derived growth factor receptor beta)
- PDPN (podoplanin)
- PGM1 (phosphoglucomutase 1)
- PIK3CA (phosphatidylinositol-4,5-bisphosphate 3-kinase catalytic subunit alpha)
- PIP (prolactin induced protein)
- PIR (pirin)
- POLE (DNA polymerase epsilon, catalytic subunit)
- POLK (DNA polymerase kappa)
- PRL (prolactin)
- PTEN (phosphatase and tensin homolog)
- RAB27A (RAB27A, member RAS oncogene family)
- REN (renin)
- RHOU (ras homolog family member U)
- SARS1 (seryl-tRNA synthetase 1)
- SERPINA1 (serpin family A member 1)
- SLC29A3 (solute carrier family 29 member 3)
- SLN (sarcolipin)
- SRI (sorcin)
- SRL (sarcalumenin)
- TBX21 (T-box transcription factor 21)
- TIA1 (TIA1 cytotoxic granule associated RNA binding protein)
- TNF (tumor necrosis factor)
- TNN (tenascin N)
- UBC (ubiquitin C)
- VIM (vimentin)
- VIP (vasoactive intestinal peptide)
- XG (Xg glycoprotein (Xg blood group))
- XIAP (X-linked inhibitor of apoptosis)
- ZBTB46 (zinc finger and BTB domain containing 46)
